# Highly expressed in Red blood cell

Organism: Mus musculus
Source: miEAA, Cellular miRNAome Highly expressed mature

microRNAs (6):
mmu-let-7f-5p, mmu-miR-451a, mmu-miR-22-3p, mmu-miR-92a-3p, mmu-miR-486a-5p, mmu-miR-16-5p
